SRF_ENCODE
Homo sapiens, Enrichr library ENCODE and ChEA Consensus TFs from ChIP-X

Set type: target genes near binding peaks of a transcription factor in ChIP experiments

Genes (299):
KLF7, GLIPR2, VPS28, SUN2, RANBP6, GINS3, TUG1, ZSWIM6, WDR12, CWC25, LRP12, FANCD2, BRD3OS, NPHP1, ACTR3, MUS81, VPS72, IPO11, C2CD5, RNH1, PFAS, C8G, PFKFB3, POP4, PDLIM5,
CCDC86, CTU2, URB2, SPHK2, TADA3, EGR4, FOSB, OFD1, NACC1, PEX13, CFL1, IRF3, TYW1, TBC1D10B, B4GALT1, PALB2, KLHDC10, BAP1, KAT5, TMEM134, NOC4L, KDM3A, S100PBP, CPSF4, GABARAPL2,
BDP1, PPP2R3B, TAOK3, ARPC4-TTLL3, TRMT44, ANAPC2, TRMT1, RAB11B, CPPED1, AURKA, SLC35E1, DDX51, DCP1B, VPS13D, NPAS2, DYNC2I1, TRMT61B, PINX1, CNN2, SBDS, HPF1, C8orf33, KDM8, PDCD5, PDCL3,
MAP3K14, AP4B1, EXOC2, ATXN1L, MUL1, SNRPA1, ZYX, BLOC1S5, DGKH, FOSL1, MED9, METTL25, LOC645513, KDM7A, RPL22, LINC01011, TSR2, NDUFS1, EIF2B3, HEATR5A, PCNX3, CHMP1B, EGR1, RIMOC1, ZNF644,
TPK1, POLD1, TEX2, TRAPPC2B, RPS15A, PTCD1, ZNF408, TTLL5, RSU1, EGR3, MRPL4, GRK6, ACYP2, RWDD1, EMC7, SURF6, SRRD, PARN, CCT8, ZNF548, REV3L, ZSWIM4, FAM32A, FBXL9P, NFX1,
DUSP5, HDGF, GLB1L, TFPT, TYW2, MLST8, GLOD4, RASAL2, U2SURP, DIPK2A, SPTLC1, KIF16B, ZNF547, HPS4, SNRPB2, RUNDC1, RIF1, DDAH1, RAF1, RBSN, FOS, LACTB, MRM3, INO80, ARPC5,
PPIL4, ING4, STK16, SSNA1, PHF7, SNORA7A, ZNF460, WDR13, DPH1, NR2F6, RPL10, MAGOHB, BATF2, KLHL20, TICRR, PLEKHG2, COPS4, TERC, PRPF31, SF3B6, NDUFA5, HOMER1, TRAF3IP2-AS1, RBM42, SECISBP2,
MEGF8, TRAPPC2, TAF3, SND1, THUMPD1, PLOD1, FBXW9, FBXW5, UFL1, TAF5L, PIKFYVE, MED27, ACTB, TBL3, WDR74, ZNHIT3, MIR4505, CMTR1, OGFOD3, CAP1, RPL32, POC1B, DXO, CNOT1, PSMD3,
AASDH, FOSL2, MAPK14, TCF7, ACOX3, CDK11B, RRM1, CARF, EIF2B1, HEXD, MYO1E, C1D, SINHCAF, CSTF1, LOC100289361, GIN1, SRF, PUS10, MAPKAPK2, WDR1, ADPGK, DCLRE1B, ABRACL, TMEM208, COX16,
ARHGAP1, VAMP4, MCL1, YARS1, GATC, POMT1, DCTN5, BCL2L12, ACTG1, PSMG4, RBM28, KRAS, POC1B-GALNT4, PRDM4, ARPC4, MYL12A, LOC646626, EIF3H, CTNNBIP1, PPIG, RAD51AP2, TCEA1, MRPS15, TMEM167B, CCNB1IP1,
VCL, NDUFA10, GALNT4, TUFT1, RPS6KB2, CCDC59, DAPK3, BLOC1S5-TXNDC5, KDSR, ORMDL3, MAP3K11, CIDECP1, BCL10, MRPS23, EEF1B2, MORC2, IDH3B, PFN1, JUNB, UBALD1, EMC3, ANAPC15, ECH1, RNF166, SNX18,
FAN1, SSU72, CCAR2, DHDDS, GTF2H3, RAD54L, RPL18, PEX14, ERG28, FLNA, ZNF268, NUP153, MIR4727, NR4A3, COX19, PET117, TMEM25, RAET1K, PGBD4, IER2, RSRC1, TRIAP1, HMGXB4, RPL24
